Organism: Rattus norvegicus
Source: Gene Ontology annotations
Aspect: biological process
Evidence codes: ISO sequence orthology

Genes annotated directly (1):
- Inhba (inhibin subunit beta A): acts upstream of or within, ISO

GO term: androst-4-ene-3,17-dione biosynthetic process
The chemical reactions and pathways resulting in the formation of androst-4-ene-3,17-dione.
Identifier: GO:1903449
Synonyms: androst-4-ene-3,17-dione anabolism; androst-4-ene-3,17-dione biosynthesis; androst-4-ene-3,17-dione formation; androst-4-ene-3,17-dione synthesis; androstenedione biosynthetic process
Parent terms: is a steroid biosynthetic process; is a ketone biosynthetic process; is a olefinic compound biosynthetic process
